# ACTH-independent macronodular adrenal hyperplasia

Organism: Saccharomyces cerevisiae S288C
Source: Alliance of Genome Resources disease annotations
Evidence codes: IEA electronic annotation

A primary hyperaldosteronism characterized by multiple bilateral adrenocortical nodules that cause a striking enlargement of the adrenal gland and production of an excess of cortisol.

Associated genes (1):
- FMS1 (polyamine oxidase): implicated via orthology, IEA based on KDM1A (Hsa)

Identifier: DOID:0111622
Synonyms: Cushing syndrome due to macronodular adrenal hyperplasia; massive macronodular adrenocortical disease; MMAD
Parent terms: is a primary hyperaldosteronism
